Organism: Mus musculus
Source: Gene Ontology annotations
Aspect: biological process
Evidence codes: IBA biological aspect of ancestor; IDA direct assay; IEA electronic annotation; IEP expression pattern; IMP mutant phenotype; ISO sequence orthology; ISS sequence or structural similarity

Genes annotated directly (24):
- Ubd (ubiquitin D): involved in, IEP PMID:16782901; IBA; IEA
- Tgtp1 (T cell specific GTPase 1): acts upstream of or within, IDA PMID:9725230
- Irgm2 (immunity-related GTPase family M member 2): involved in, IMP PMID:17641048; IDA PMID:9862701
- Slc11a1 (solute carrier family 11 (proton-coupled divalent metal ion transporters), member 1): acts upstream of or within, IDA PMID:9261342
- Mefv (Mediterranean fever): involved in, ISS; ISO
- Atf3 (activating transcription factor 3): acts upstream of or within, IDA (part of response to sodium arsenite) PMID:17003472
- Ifitm7 (interferon induced transmembrane protein 7): involved in, IBA; ISO
- Ifitm1 (interferon induced transmembrane protein 1): involved in, ISS; IBA
- Ifitm3 (interferon induced transmembrane protein 3): involved in, IBA; ISO
- Cited1 (Cbp/p300-interacting transactivator with Glu/Asp-rich carboxy-terminal domain 1): involved in, IDA PMID:9811838
- Gimap6 (GTPase, IMAP family member 6): acts upstream of or within, IMP PMID:35551368
- Bst2 (bone marrow stromal cell antigen 2): involved in, IDA PMID:21919738
- Stat1 (signal transducer and activator of transcription 1): involved in, IDA PMID:11972023; ISO
- Abcc1 (ATP-binding cassette, sub-family C member 1): acts upstream of or within, IDA PMID:17003472
- Trim21 (tripartite motif-containing 21): involved in, ISS; ISO
- Zfp697 (zinc finger protein 697): involved in, IDA (part of muscle structure) PMID:39141348
- Cd74 (CD74 antigen (invariant polypeptide of major histocompatibility complex, class II antigen-associated)): involved in, IDA PMID:32855215; IEA; ISO
- Shfl (shiftless antiviral inhibitor of ribosomal frameshifting): involved in, ISS; IEA; ISO
- Lcn10 (lipocalin 10): acts upstream of or within, IMP PMID:35757735
- Ifitm6 (interferon induced transmembrane protein 6): involved in, IBA; ISO
- Ifitm2 (interferon induced transmembrane protein 2): involved in, IBA
- Slc22a5 (solute carrier family 22 (organic cation transporter), member 5): involved in, IDA (occurs in apical plasma membrane; occurs in colon epithelial cell) PMID:20722056; ISO
- Gpr146 (G protein-coupled receptor 146): acts upstream of or within, IDA PMID:28464285
- Ciita (class II transactivator): acts upstream of or within, IDA PMID:16280321 | involved in, IDA PMID:32855215; IEA; ISO

Genes annotated directly: involved in, ISO (7):
- Sp100 (nuclear antigen Sp100)
- Ccl5 (C-C motif chemokine ligand 5)
- Snca (synuclein, alpha)
- Slc22a21 (solute carrier family 22 (organic cation transporter), member 21)
- Calcoco2 (calcium binding and coiled-coil domain 2)
- Dnaja3 (DnaJ heat shock protein family (Hsp40) member A3)
- Csprs (component of Sp100-rs)

Genes annotated directly: involved in, IEA; ISO (5):
- Cxcl16 (C-X-C motif chemokine ligand 16)
- Cyp27b1 (cytochrome P450, family 27, subfamily b, polypeptide 1)
- Gch1 (GTP cyclohydrolase 1)
- Il23r (interleukin 23 receptor)
- Kynu (kynureninase)

Genes annotated directly: involved in, IEA (4):
Slc30a8, Adamts13, Nub1, Sec61a1

Further genes annotated to more specific terms (98):
Vim, Pim1, Stxbp1, Gbp5, Cdc42ep4, Mir511, Il12b, Gbp9, Flnb, Dapk3, Gbp3, Cdc42, Casp1, Rab11fip5, Zyx, Stxbp4, Gapdhrt, Was, Slk, Vamp8, Fasl, Jak2, Kif5b, Calm1, Irf1,
Evl, Daxx, Ifngr1, Actr2, Gapdh, Gbp2b, Gbp4, Sirpa, Eprs1, Tnf, Slc26a6, Gapdhrt2, Gsn, Stx4a, Igtp, Epsti1, Pik3c3, Actg1, Stx11, Syncrip, Myo1c, Pde12, Rpl13a, Aqp4, Aif1,
Edn1, Cldn1, Kif16b, Mrc1, Stx8, Vamp3, Calm3, Tlr2, Ifng, Gbp8, Rab12, Gbp10, Actr3, H2-Q9, Cdc42ep2, Capg, Acod1, Tlr4, Myo18a, Rab7b, Cd47, Wnt5a, Camk2a, Rps6kb1, Ass1,
Vamp4, Gbp2, Tyk2, Vps26b, Dapk1, Cd200, Stxbp3, Rab20, Trp53, Nos2, Ifngr2, H2-Q7, Il12rb1, Rab43, Stxbp2, Ccl2, Jak1, Calm2, Star, Gbp7, Irf8, Irgm1, Gbp6

GO term: response to type II interferon
Any process that results in a change in state or activity of a cell or an organism (in terms of movement, secretion, enzyme production, gene expression, etc.) as a result of an interferon-gamma stimulus. Interferon-gamma is also known as type II interferon.
Identifier: GO:0034341
Synonyms: response to immune interferon
Parent terms: is a response to cytokine; part of innate immune response
Child terms with annotated genes: cellular response to type II interferon (103)
